Organic Hydroxy Compound Transport (GO:0015850)
Homo sapiens, Enrichr library GO Biological Process 2026

Set type: genes annotated to a Gene Ontology biological process
Resource: http://www.geneontology.org/

Genes (59):
ABCB11, ABCC11, ABCC2, ABCC3, ABCC4, ABCD3, ABCG5, ABCG8, AKR1C1, AKR1C4, ATP8B1, CEACAM1, GHRL, NCOA1, NCOA2, NPC1, NPC1L1, NR1H4, OSBP, RALBP1, RBP4, RXRA, SLC10A1, SLC10A2, SLC10A3,
SLC10A4, SLC10A5, SLC10A6, SLC16A8, SLC19A2, SLC19A3, SLC22A1, SLC22A2, SLC22A3, SLC27A5, SLC29A3, SLC29A4, SLC2A13, SLC44A1, SLC44A2, SLC44A3, SLC44A4, SLC44A5, SLC49A4, SLC51A, SLC51B, SLC5A1, SLC5A11, SLC5A3, SLC5A7,
SLC5A8, SLCO1A2, SLCO1B1, SLCO1B3, SLCO1B3-SLCO1B7, SLCO1C1, STARD5, STRA6, VAPA
